Structure: interpeduncular nucleus medulla oblongata
Species: Danio rerio
Database: Alliance of Genome Resources curated wild-type expression
Identifier: ZFA:0000372
Parent terms: is a hindbrain nucleus; part of medulla oblongata
Aspect: zebrafish anatomy

Genes expressed here (13):
- nos1 (nitric oxide synthase 1 (neuronal)): (Adult, RNA in situ) PMID:28951000
- chrnb4 (cholinergic receptor nicotinic beta 4 subunit): (Larval:Day 4, RNA in situ) PMID:24327734
- grm5a (glutamate metabotropic receptor 5a): (Adult, RNA in situ) PMID:23047810; (Larval:Day 5, RNA in situ) PMID:23047810
- chrna2a (cholinergic receptor nicotinic alpha 2a subunit): (Larval:Day 4, RNA in situ) PMID:24327734
- sst2 (somatostatin 2): (Larval:Day 4, RNA in situ) PMID:21945073; (Larval:Day 4, RNA in situ) PMID:24327734
- tac1 (tachykinin precursor 1): (Adult, RNA in situ) PMID:22430310
- or30bt3 (odorant receptor family 30, subfamily BT, member 3): (Adult, RNA in situ) PMID:36944644
- grm7p: (Larval:Day 5, RNA in situ) PMID:23047810
- dre-mir-153a (microRNA 153a): (Larval:Day 5, RNA in situ) PMID:17711588
- grm1a (glutamate metabotropic receptor 1a): (Adult, RNA in situ) PMID:23047810; (Larval:Day 5, RNA in situ) PMID:23047810
- chrna2b (cholinergic receptor nicotinic alpha 2b subunit): (Larval:Day 4, RNA in situ) PMID:24327734
- grm5b (glutamate metabotropic receptor 5b): (Larval:Day 5, RNA in situ) PMID:23047810
- grm6a (glutamate metabotropic receptor 6a): (Larval:Protruding-mouth, RNA in situ) PMID:23047810; (Larval:Day 5, RNA in situ) PMID:23047810
